Organism: Mus musculus
Source: TFLink, small- and large-scale evidence

Targets (8):
- Hrk (harakiri, BCL2 interacting protein (contains only BH3 domain))
- Grin1 (glutamate receptor, ionotropic, NMDA1 (zeta 1))
- Fos (Fos proto-oncogene, AP-1 transcription factor subunit)
- Tnfaip3 (tumor necrosis factor, alpha-induced protein 3)
- Cacna1c (calcium channel, voltage-dependent, L type, alpha 1C subunit)
- Ndor1 (NADPH dependent diflavin oxidoreductase 1)
- Slc8a3 (solute carrier family 8 (sodium/calcium exchanger), member 3)
- Pdyn (prodynorphin)

Transcription factor: Kcnip3 (Kv channel interacting protein 3, calsenilin)
